Organism: Homo sapiens
Source: ChEA3 tissue library, cervix
Content: genes co-expressed with the factor in samples of this tissue

Co-expressed genes (300):
ATP6V0D2, SLC11A1, SP140L, RP11-113I24.1, RPLP0P2, AS3MT, PRND, ZNF253, E2F3P2, UBTFL9, SLC24A4, GPR85, TMEM130, TIPE3, TBC1D27P, SENP2, PABIR3, CHST5, BCDIN3D, PAK3, ZNF843, WDR17, AP006285.1, AP006285.2, ATP1A4,
DOCK8, DZANK1, SVOP, ZNF713, KCNG4, PCDHGA8, RSPH3, SDC3, BNIP3P37, SLC7A7, ST18, PDGFA, ZBTB8B, CRX, TSLIG1, IL5RA, GTF2IRD2, SPN, ITIH5, RPS20P22, RAB21, LAIR1, CD47, DCUN1D3, CALCRL,
ZNF20, ATG10, DMC1, AMD1P4, ZNF677, MYOG, TBCCD1, PCDHA5, RUBCN, SLC60A1, RPS6P20, DOCK8-AS1, USP9Y, SNX22, ZNF829, CCDC27, TCF23, SYT5, NPFFR1, LIPT1, PCDH11X, MITD1, SCARF1, ZNF724, MGC2752,
ZNF793, RP11-229P13.2, CFAP97D1, ZNF429, DEMA1, KCNJ3, IPO5P1, AC111200.2, FCN1, TLR10, LEP, SENP7, KCNA7, ST8SIA4, MS4A2, PTPN2, MR1, SPACA9, MRPL57, DDX50P1, CACNG2, DLEC1, ZNF747, ANKRD44, RP11-43P5.1,
ZNF99, MYO1F, CCL5, MRPS17P1, LYPD5, PPM1K, ZNHIT1, RP11-586D19.1, SYP, FAM9C, IGHVII-30-43, CCDC24, TRAPPC4, C6orf141, ZC3H12D, SCIMP, LRRC36, CTB-134H23.3, RP3-499B10.3, ABHD1, TLCD3B, FAM221A, TMEM106A, RP5-1000K24.2, SERF1A,
TRIM69, CD209, LILRA6, AGXT, WNT3, CARD8, WDR93, GPR157, PDE4C, GABBR2, SOX11, TNFRSF9, PIGP, RP4-701O16.5, RP11-691N7.6, TMEM266, CPPED1, GPRIN3, TBXAS1, PDCD6IPP2, TNFSF15, SSTR2, CD8A, INIP, PKNOX1,
FBXO27, AARD, PLEKHA3, AC009967.3, UBXN2A, GABPB2, ZNF716, RP11-2I17.1, ZNF430, TNFSF14, RP1-296G17.3, USHBP1, LAMTOR5, PSTPIP1, LRRC57, LY6G5C, TNFSF13B, NKAP, LIMS1, PRSS27, DIRAS2, RP11-648O15.1, ZNF506, CALCOCO2, RAMAC,
CYP1A2, RASGRP3, HAMP, RP11-58E21.1, MTFMT, SIGLEC10, GCNT3, ZNF487, TIMM50, RPGRIP1, RP11-231P20.6, CEP112, PNLIPRP1, SNRNP35, SCLT1, GATA3, SLC16A10, NMUR1, ZNF273, TMBIM4, ZDHHC8BP, ACSL6, ZNF90, ZNF439, RPL3P4,
RP11-390M11.1, SPATA17, ENTPD1, KCNJ2, ZNF726, MYL10, CMB9-22P13.1, ZNF490, PRKN, C2orf81, LRRC69, SULT2A1, CYP2B6, RP13-198D9.4, ZNF554, CTD-2192J16.17, SLC36A2, CD22, CYTH4, SAG, SDS, GUSBP5, SVIP, GCNT4, ZNF70,
TSLIG3C, FCRL2, CDKAL1, ZNF101, SLFN12L, IGSF6, AC073055.2, PILRA, CD53, SH2D3A, C2, ALOX5AP, RP11-473P24.2, DUSP28, CA5A, OLA1P2, KCNJ6, STARD10, PRR19, BTBD9, GEMIN6, ERCC4, AC079907.1, OR7E5P, OR8X1P,
PPBPP1, RP1-276J11.3, RP11-453N3.7, RP11-757O6.7, RP11-962G15.2, RP11-98H4.1, RP4-562D20.2, SNX3P1Y, YPEL5P3, ZNF114P1, REXO1L1P, AARS1P1, ABC12-47043100G14.2, ABC9-43961700F1.1, ABCB10P1, ABHD17AP8, AC002127.2, AC004386.3, AC004866.1, AC005042.1, AC005176.3, AC005357.1, AC005626.3, AC006070.12, AC006133.3,
AC006133.7, AC006328.1, AC006335.10, AC006335.6, AC006366.3, AC006390.4, AC006445.1, AC006499.9, AC006987.5, AC006989.2, AC007115.3, AC007274.2, AC007274.5, AC007322.1, AC007322.3, AC007322.5, AC007322.7, AC007742.3, AC007967.3, AC007967.4, AC008173.1, AC008622.1, AC008641.1, AC008746.10, AC008984.5

Transcription factor: ZNF567 (zinc finger protein 567)
